organelle fusion
Gallus gallus, Gene Ontology annotations

The creation of a single organelle from two or more organelles.

Identifier: GO:0048284
Parent terms: is a organelle organization
Child terms with annotated genes: mitochondrial fusion (22); organelle membrane fusion (67); vacuole fusion (2); lipid droplet fusion (3)
Aspect: biological process
Evidence codes: IBA biological aspect of ancestor

Genes annotated directly (2):
- VPS11 (VPS11 core subunit of CORVET and HOPS complexes): involved in, IBA
- VPS18 (VPS18 core subunit of CORVET and HOPS complexes): involved in, IBA

Further genes annotated to more specific terms (91):
- VAMP2 (vesicle-associated membrane protein 2 (synaptobrevin 2))
- VCPIP1 (valosin containing protein interacting protein 1)
- OMA1 (OMA1 zinc metallopeptidase)
- RUFY1 (RUN and FYVE domain containing 1)
- TRABD (TraB domain containing)
- CHMP3 (charged multivesicular body protein 3)
- FUNDC1 (FUN14 domain containing 1)
- STOML2 (stomatin like 2)
- FAM210A (family with sequence similarity 210 member A)
- MFN1 (mitofusin 1)
- TLK1 (tousled like kinase 1)
- RAB38 (RAB38, member RAS oncogene family)
- MCL1 (MCL1 apoptosis regulator, BCL2 family member)
- SYT4 (synaptotagmin 4)
- A0A8V0ZC85
- MYH10 (myosin, heavy chain 10, non-muscle)
- USO1 (USO1 vesicle transport factor)
- EEA1 (early endosome antigen 1)
- PIP4K2A (phosphatidylinositol-5-phosphate 4-kinase type 2 alpha)
- RAB34 (RAB34, member RAS oncogene family)
- STX11 (syntaxin 11)
- CIDEA (cell death-inducing DFFA-like effector a)
- A0A8V1ABB1
- GAPDH (glyceraldehyde-3-phosphate dehydrogenase)
- PARL (presenilin associated rhomboid like)
- SOX30 (SRY-box 30)
- RUBCNL (rubicon like autophagy enhancer)
- LDAH (lipid droplet associated hydrolase)
- MIGA1 (mitoguardin 1)
- USP30 (ubiquitin specific peptidase 30)
- RCC1L (RCC1 like)
- VTI1B (vesicle transport through interaction with t-SNAREs 1B)
- C9orf72 (C9orf72-SMCR8 complex subunit homolog)
- VPS16 (VPS16 core subunit of CORVET and HOPS complexes)
- RAB42 (RAB42, member RAS oncogene family)
- SYT7 (synaptotagmin VII)
- CIDEC (cell death inducing DFFA like effector c)
- TGFBRAP1 (transforming growth factor beta receptor associated protein 1)
- MYH9 (myosin, heavy chain 9, non-muscle)
- SYT11 (synaptotagmin 11)
- SIRT3 (sirtuin 3)
- YIPF5 (Yip1 domain family member 5)
- STX16 (syntaxin 16)
- EPG5 (ectopic P-granules autophagy protein 5 homolog)
- PLD6 (phospholipase D family member 6)
- CHCHD3 (coiled-coil-helix-coiled-coil-helix domain containing 3)
- YIPF7 (Yip1 domain family member 7)
- GOSR1 (golgi SNAP receptor complex member 1)
- STX10 (syntaxin 10)
- STX3 (syntaxin 3)
- NME3 (NME/NM23 nucleoside diphosphate kinase 3)
- VPS4A (vacuolar protein sorting 4 homolog A)
- ATL2 (atlastin GTPase 2)
- VAMP3 (vesicle-associated membrane protein 3)
- STX17 (syntaxin 17)
- VAMP4 (vesicle associated membrane protein 4)
- PIKFYVE (phosphoinositide kinase, FYVE-type zinc finger containing)
- VPS41 (VPS41 subunit of HOPS complex)
- VPS8 (VPS8 subunit of CORVET complex)
- RAB20 (RAB20, member RAS oncogene family)
- VAMP7 (vesicle associated membrane protein 7)
- RAB14 (RAB14, member RAS oncogene family)
- MIGA2 (mitoguardin 2)
- SNAP29 (synaptosome associated protein 29)
- TOM1 (target of myb1 membrane trafficking protein)
- OPA1 (OPA1, mitochondrial dynamin like GTPase)
- SRL (sarcalumenin)
- CAV2 (caveolin 2)
- YKT6 (YKT6 v-SNARE homolog (S. cerevisiae))
- RAB7B (RAB7B, member RAS oncogene family)
- ANKFY1 (ankyrin repeat and FYVE domain containing 1)
- GDAP1 (ganglioside induced differentiation associated protein 1)
- TMEM175 (transmembrane protein 175)
- BNIP1 (BCL2 interacting protein 1)
- TMEM27 (transmembrane protein 27)
- STX1A (syntaxin 1A)
- RAB2A (RAB2A, member RAS oncogene family)
- GOSR2 (golgi SNAP receptor complex member 2)
- RAB7A (RAB7A, member RAS oncogene family)
- VTI1A (vesicle transport through interaction with t-SNAREs 1A)
- VAMP1 (vesicle-associated membrane protein 1 (synaptobrevin 1))
- TSNARE1 (t-SNARE domain containing 1)
- MFN2 (mitofusin 2)
- STX19 (syntaxin 19)
- YIPF4 (Yip1 domain family member 4)
- THG1L (tRNA-histidine guanylyltransferase 1 like)
- RAB39A (RAB39A, member RAS oncogene family)
- SNAP25 (synaptosome associated protein 25)
- ATP13A2 (ATPase 13A2)
- SEC22B (SEC22 homolog B, vesicle trafficking protein)
- VPS33A (VPS33A core subunit of CORVET and HOPS)
